delayed onset of protein localization to meiotic spindle pole body during meiosis I
Schizosaccharomyces pombe, PomBase single-locus phenotype annotations

A cell phenotype in which the localization of a protein to the meiotic spindle pole body begins later than normal during the first meiotic nuclear division.

Identifier: FYPO:0007257
Synonyms: delayed onset of protein localisation to meiotic spindle pole body during meiosis I; delayed onset of protein localization to meiotic SPB during meiosis I; delayed onset of protein localization to meiotic spindle pole body during first meiotic nuclear division; delayed onset of protein localization to spindle pole body during meiosis I; delayed protein localization to meiotic spindle pole body during meiosis II
Parent terms: is a decreased protein localization to meiotic spindle pole body

Genes whose perturbation gives this phenotype (2):
- cdc31 (centrin): cdc31-ts10 (unknown, Not assayed or wild type, microscopy) PMID:22438582
- plo1 (Polo kinase Plo1): plo1-ts2 (amino_acid_mutation, Not assayed or wild type, microscopy) PMID:22438582
